Transcription factor: MAFK (MAF bZIP transcription factor K)
Species: Homo sapiens
Database: ChEA3 tissue library, other lower GI
Content: genes co-expressed with the factor in samples of this tissue

Co-expressed genes (300):
EHBP1L1, HES4, TP53INP2, MIB2, CHMP4B, PKD1P1, GPR17, EFHD2, DGKZ, KCNQ4, AKAP17A, SLC12A7, CEP170B, KLF4, CYTH1, GRK2, STAT6, CBX7, CAPN15, PLXNB3, RALGDS, ARHGEF1, MGAT4B, DUSP8, SYNPO,
ABHD17A, MICALL2, ITGA7, GRAMD4, CTSZ, FLII, KLF2, MINK1, ENTPD6, TPPP, AC255361.1, CH507-42P11.8, PGGHG, PPP1R12C, AOC3, TDRD10, MYO18A, ACAP3, DOT1L, C11orf96, PLEC, UBA7, CMIP, KDM6B, MAP3K14,
PNPLA2, NHSL3, CTSG, WNT9A, LENG8, CCN1, CNGA3, ARHGAP27, ARHGAP4, ANO9, DUSP5, JUND, RP11-958N24.1, GRB2, BTG2, DAB2IP, IL4R, PIM3, KLF13, WDR1, FBRSL1, ILRUN, DPT, DGKQ, NR4A1,
CDC42EP5, ASB2, SLC8A2, TRIP10, LRCH4, RP11-761N21.2, VASP, CAMK2G, TINAGL1, BCL2L2, DMPK, MAN2C1, SPEG, HDC, TOM1L2, TNFRSF14, BCL3, PER1, MAP7D1, EPS8L2, GBA2, AC234582.2, SEMA3B, RP11-64B16.2, CSRNP1,
CALCOCO1, OGDH, PRIMA1, ARAP1, HOXC8, PLIN4, RAPGEF1, MMP15, TPSAB1, STK11, AC096582.9, BHLHE40, PRKCD, NDRG1, GNA11, CPA3, HCG4P11, PLCB3, YBX2, MYO15B, ABR, CERK, HECTD3, ZER1, URAD,
ANAPC2, GAK, METRNL, RNF112, DUSP1, VEGFA, CTC-435M10.3, PKD1, CCDC9B, MVP, SMYD1, SBF1, TRIB1, PFKL, SLC25A23, MMP28, LMNA, AMN, CSF1, RNF44, KIFC2, SPSB1, MUS81, NADSYN1, MCAM,
NBEAL2, CARD10, SRF, ARHGEF18, AQP1, PFN1, REPIN1, MFN2, CSNK1G2, SUN1, MAP3K11, NTSR1, CMA1, PDLIM3, H1-10, ANKRD9, SRC, TNK2, DVL1, MISP, SH3BP5L, CRY2, OPTN, MAPK8IP3, TYMP,
SDF4, SPNS2, CDK9, RHOB, PHGR1, BRD1, HNRNPUL2-BSCL2, U2AF2, HSPB1P1, ETS2, PLN, FBRS, RTL3, HOXC6, ACE, ATF3, ADAP1, MYH11, LRP10, FHL1, MLXIP, HLA-E, SNRNP70, PARP10, TSPOAP1,
PXN, ITIH5, DPEP1, RBPMS2, SLC22A23, ULK3, PLCB2, ARHGEF16, SPINT1, DGAT1, PIEZO1, NKX2-3, HSPB8, CSRP1, TCIRG1, ANO8, KIF1C, HMCN2, MAS1L, GIMAP1-GIMAP5, GPA33, TUBGCP6, RASAL3, ENGASE, FHIP1B,
ZNF219, CGN, SACK1E, VEGFD, GNB1, CHAD, MLXIPL, INAVA, RTP5, LEMD2, TSNARE1, TMEM259, SMTN, LGALS4, ST14, KHK, TFF3, GMIP, NFASC, CDX2, LMTK1, ACSS2, GALR2, TTC7A, TRAPPC14,
NGEF, ENTPD8, MGAT1, SUSD6, GEM, TNIP1, NR4A3, DENND4B, DLST, PPP1R1A, TMEM278, PGM5, NLRP6, DHX38, PTK2B, RAB35, PIM1, REXO1, EPS8L3, BCAR1, RCAN1, MRGPRD, HDGF, JUP, AC138969.4,
ITPK1, MAU2, PTPRH, IL11RA, EXOC3, SBNO2, APOBR, MAPK3, PARP12, ZDHHC11B, RMDN3, FAM156B, CCDC69, ITGB4, CORO7, PHRF1, MICAL3, NUCB1, TRPC2, AKAP1, PCP4L1, IRF2BPL, POLG, AKAP8L, C2CD2L
